microRNA set: ABRAXAS2
Species: Homo sapiens
Database: miEAA, miRTarBase mature

microRNAs (9):
- hsa-miR-629-3p
- hsa-miR-186-5p
- hsa-miR-183-5p
- hsa-miR-5695
- hsa-miR-627-3p
- hsa-miR-519d-5p
- hsa-miR-515-5p
- hsa-miR-519e-5p
- hsa-miR-124-3p
